Organism: Homo sapiens
Source: DSigDB
Evidence: PubChem bioassay activity

Targets (4):
- ABCB1 (ATP binding cassette subfamily B member 1)
- BAZ2B (bromodomain adjacent to zinc finger domain 2B): Potency 44.6684 uM
- CHRM5 (cholinergic receptor muscarinic 5)
- EHMT2 (euchromatic histone lysine methyltransferase 2): Potency 35.4813 uM

Compound: Mianserin hydrochloride
